# glutathione-disulfide reductase (NADPH) activity

Organism: Drosophila melanogaster
Source: Gene Ontology annotations
Aspect: molecular function
Evidence codes: IDA direct assay

Catalysis of the reaction: 2 glutathione + NADP+ = glutathione disulfide + NADPH + H+.

Shown not to apply (1):
- Trxr1 (Thioredoxin reductase 1): enables, IDA PMID:11158675

Identifier: GO:0004362
Synonyms: glutathione reductase activity; glutathione-disulfide reductase (NADP) activity; glutathione-disulfide reductase activity; glutathione-disulphide reductase activity
Parent terms: is a glutathione disulfide oxidoreductase activity; is a antioxidant activity; is a oxidoreductase activity, acting on a sulfur group of donors, NAD(P) as acceptor
